Organism: Homo sapiens
Source: Human Phenotype Ontology gene annotations

Genes with this phenotype in their diseases (1):
- NEK1 (NIMA related kinase 1): short-rib thoracic dysplasia 6 with or without polydactyly (OMIM:263520)

Phenotype: Disproportionate shortening of the tibia
Identifier: HP:0005766
Synonyms: Disproportionate shortening of the shankbone; Disproportionate shortening of the shinbone; Marked shortening of tibia
Parent terms: is a Short tibia
